# L-arginine catabolic process

Organism: Candida tropicalis MYA-3404
Source: Gene Ontology annotations
Aspect: biological process
Evidence codes: IEA electronic annotation

The chemical reactions and pathways resulting in the breakdown of L-arginine.

Genes annotated directly (1):
- ADH1 (Adh1p): acts upstream of or within, IEA

Identifier: GO:0006527
Synonyms: arginine breakdown; arginine catabolism; arginine degradation
Parent terms: is a arginine metabolic process; is a amino acid catabolic process; is a proteinogenic amino acid catabolic process
